# Leukemia

Organism: Mus musculus
Source: miEAA, miRWalk Diseases mature

microRNAs (12):
mmu-miR-106a-5p mmu-miR-15a-5p mmu-miR-16-5p mmu-miR-19b-3p mmu-miR-20b-5p mmu-miR-28a-3p mmu-miR-28a-5p mmu-miR-297b-3p mmu-miR-297b-5p mmu-miR-505-3p mmu-miR-505-5p mmu-miR-92a-3p
